Organism: Homo sapiens
Source: Harmonizome dataset JASPAR Predicted Human Transcription Factor Targets 2025
Set type: transcription factor
Association: target gene-transcription factor associations predicted using known transcription factor binding site motifs
Measurement: association by computational motif search

Genes (2500):
PRR20E, SLC39A13-AS1, H4C15, H3C7, ACKR3, ENTHD1, BSPH1, AKR1B10, TNFSF12-TNFSF13, TNFSF12, WWOX, SBSN, SCRT1, ZNHIT6, TSPAN32, GALNT18, DUSP13B, TNNI3, BOLA2B, FAM167B, PRAMEF7, OR4F6, PNPLA1, CX3CR1, TCF7L2,
CEBPE, RNF141, SLC67A1, ZBED1, DHRSX, NT5C1B-RDH14, MPZ, HDDC2, HRNR, EOLA1, LY75-CD302, BCL11B, PPME1, VPS52, RPS18, SLC38A1, FBXW4, ARHGAP18, PCDHB11, RUMY1, UQCRH, ADAMTS4, ZNF384, ARHGAP31, MLKL,
NAT8, FBXO36, AIF1, SAA2, SH2B3, TMEM87B, N4BP1, CNKSR3, CHTF8, DERPC, PRPF4, CDC26, C2CD3, DISC1, SYNGAP1, PLEKHA4, RGS9BP, POLR1B, NDUFA2, RARRES2, SCYL1, PHLDB1, ZNF71, CD28, MTMR9,
ACOD1, POU2F2, CEACAM8, CCDC144A, FAM9B, CDC7, ZNF395, ZFPM1, POLR2J3, S100A9, HLA-DQB2, GPR35, CDH17, OSBPL9, ZNF197, PRDX5, KLHDC3, LGALS9C, RPL34, LZTS1, STAT6, PROC, VCY, NPRL2, ARAP1,
CXXC1, LAMA4, P4HA2, CCDC198, SYN3, MAP4K2, SPANXN2, ASB7, PMF1-BGLAP, WFDC6, DDX56, CACNA1S, CCNH, ST3GAL4, NPFF, BEX2, TAF13, SIAH1, SLC25A15, PBXIP1, PRSS58, CLDN7, SULT1C4, PLEKHB1, DNAI1,
KRTAP5-11, POLK, NECAP1, RHD, CD200R1, TUBB6, IL17F, H3C13, UBE2Z, POLGARF, NPIPA2, BUB1B-PAK6, FOXR2, KIRREL1, SRP9, SLC6A4, GARIN2, GPRC5B, P2RY8, OR7G3, KLRB1, MAPK13, PRSS36, SEC14L1, NTNG2,
ZNF274, DCAF4L1, SLC44A3, AGAP2, KCNN4, CENPX, FCN3, IZUMO1R, DELE1, MPG, INHBE, WARS1, GOLPH3L, ATXN7, PGM2, HHLA2, BLNK, ZNF787, SIPA1L2, MT2A, SELL, CPNE6, ANGPTL4, ZKSCAN5, RHOBTB3,
RSL24D1, RBAK-RBAKDN, NAGLU, AREG, SSPN, GLMN, MMAB, ACTMAP, TMEM33, KLHDC4, KNTC1, SELENOP, SBDS, PTGIR, CYB561D2, PPP1R11, LYPD6, SLC15A3, ABI3, CPNE1, WFDC2, MRPS34, KYAT1, ARFGEF2, CRTC2,
YME1L1, KLC1, HOXA7, TPPP2, APOL6, PNPO, CHD9NB, NLRP3, CDH11, TRPC3, OR10AG1, MAGEC2, TANK, TELO2, NCAPG, LAMP1, PIH1D2, OR51T1, GPR84, ENKUR, PTGES2, ARHGAP9, KLF8, MED12, MRC1,
MIPEP, NDRG1, TGIF1, SPNS1, ZNF799, MMP26, ANKRD34C, PLOD2, FAM81B, DNAAF11, GPR161, SP8, TTC6, SPECC1, RPAIN, DMTF1, RSKR, DCC, RPS13, ARHGEF35, ZP4, KAT7, FXYD2, COL17A1, SLCO1B1,
FAHD2A, CCL16, GUCA1ANB-GUCA1A, SIX6, PSMC6, TBC1D4, MALT1, DCTPP1, H2BC4, ERLN, LOXHD1, BRIP1, SMYD2, LIPN, GSTM1, GSTM5, GDF3, ASB11, SERPINA9, PLPPR3, CXCL11, SEL1L3, EPX, ARHGEF7, GALP,
CD247, DUSP9, OR56A3, SMG5, TMEM79, TRIM5, CHST14, NCBP3, SLITRK5, PLPP3, PSG5, ASCL1, CCL26, CSRNP1, GPAT2, RAB43, NPIPA3, AK8, SPPL2A, GSK3B, NPC1, TMEM269, LGALS7B, DDX18, COQ10A,
SRGAP2, PSMD5, CDH19, AKT1, PPID, FAM25G, TTC9C, HNRNPUL2, MTIF2, LONP1, MOSPD1, TXNL1, WDR7, ZBTB42, PSG7, PSG9, RALY, TAC4, KCNS1, NTRK1, HCLS1, ZNF223, TTC14, SCGB1C2, ARHGAP1,
TXN2, NUP35, CLEC10A, TBPL2, RGL4, SLC27A3, SERPINI1, PDCD10, DPEP2, CBFA2T3, TIMMDC1, KAZN, KRTAP9-6, TWF2, LLGL1, TSSC4, HPSE, RNASEH1, ABHD17C, CXCR2, NGEF, FIBP, NSFL1C, ITGB2, SECISBP2,
PIGQ, NHLRC4, CFAP97D1, SH2D1B, RNASEH2A, GRID2, ZNF239, PAQR7, MSANTD3-TMEFF1, PLGLB2, CCDC169-SOHLH2, EXOSC7, BLTP2, PLXNA2, ADAMTSL4-AS2, KCNA2, UBE2M, TIPE3, CERS6, PSMC5, SPNS3, SLC25A21, MOGAT3, NLRC3, KRTAP10-12,
CSRNP2, IL36A, PLIN4, SPIN2B, EXOC3L2, ZNF512, FAM241B, HINT1, ZBTB48, UBE4A, MUC21, MUCL1, CLHC1, NUDT16, KRT12, PTPN6, YWHAB, CTTN, LIMK1, PLS3, NOL8, FAM111A, SLC6A20, OR6B3, CTAG1A,
CEP135, ELMOD2, ZNF648, MGLL, UBASH3A, SCAMP3, RBMXL3, SIRT6, ANKRD24, KCNE4, ALPK3, SPANXA2, AZIN2, CPAMD8, RNASE1, SPOCK3, ST3GAL1, NCCRP1, FAM174C, UBR7, GON7, FAM133A, ZNF684, ZNF513, SMIM11,
H3-3B, NSUN5, TFCP2, DSCAML1, SOX10, KIAA1614, ZNF226, TNFSF13, MRPL41, IPCEF1, GCN1, CYP19A1, KIF1A, ARMH4, TAF1L, SLC12A4, SLC5A12, ETV6, RNASE12, GFRA4, ZNF442, PRDM11, DEFB118, CSF3R, PIGA,
MMP1, TMTC1, LRG1, TMOD4, SPANXN5, RSPH3, SEPTIN9, SHTN1, DBR1, INA, THAP2, SCLY, NEXMIF, XAGE1A, NAP1L3, C1QTNF1, IL21R, CD6, SPIN2A, NLRP2B, RIPK2, SDHD, TIMM8B, ZNF524, EIF4E3,
OR8B8, RSRC2, RACK1, CGB2, SPANXA1, HAX1, TNFRSF6B, ARHGAP40, MRGPRX2, HIGD2B, BBS4, RIPK3, GNGT2, DHRS2, MMP24, RUMY2, NPHP4, CHIT1, MBD5, TGM3, SND1, IL25, ESS2, PTPRJ, RNFT1-DT,
KLK11, PPM1M, ZBTB6, MC3R, NUDT12, TNFRSF10D, STXBP5, CDYL, TTC9, CCN3, TINF2, GSDMC, RHBDF2, DAXX, MAN2A1, NDUFA9, PDZK1IP1, GYPE, MS4A13, CSDC2, SNRPB, TLCD3A, COL9A1, PDE6C, MAP1LC3B2,
NOL6, EGFL8, LRIG3, MOGAT2, SERPINB11, CT45A8, OR5AU1, NDUFAB1, ATOSA, SYT1, ALDH1A3, NT5DC4, OR1J2, LINS1, WDR33, ST6GAL1, SHD, AMPD2, PHF23, PTGDR2, PNRC1, ACAP3, POLD4, TSEN2, PRSS53,
CLEC1B, NAIF1, SLC25A25, CXXC5, ZNF215, CLEC4M, DLAT, PGLYRP3, CCDC167, KRTAP10-11, GKN1, PROM1, DPEP3, SEPTIN11, SLC25A6, STON1, NRXN3, RPSA, LRP5, PUM2, ABCA12, CT45A1, CDK19, HTR1F, VEPH1,
CCRL2, GPD1L, PPP2R3C, KEL, E2F7, STPG1, LGALS12, CFAP53, KRT2, ACKR1, PLSCR1, WASF1, CDC40, CLCA2, FAT2, KHDRBS1, KIF5B, MZF1, ARHGEF38, UBA5, FAM227B, ZNF148, IGSF9, KLC4, MAMDC4,
TRAF1, SCFD2, TSPYL1, PPIL3, CENPN, CNDP1, ARL2BP, EIF2B5, LINGO2, SIGLEC9, SUSD2, MPL, SH2D3A, ANKRD37, NEK2, CNTNAP3B, CNTNAP3, SNX32, OR4M2B, RCHY1, LRRC59, SH3YL1, COA7, OR5AR1, THAP6,
SAP30L, SUCNR1, CYP4A11, CDRT15, PCTP, PRKAG1, IWS1, SPATA17, PSG3, ETV3, ABCB7, LAMTOR3, DEFB131A, NR2F2, PRAC2, SCAF1, MCHR2, CCT3, SECTM1, CCKAR, OR51A2, SIGLEC6, LYPD1, ANKRD17, MMRN2,
CMTM8, RBL1, IGFBPL1, TOX4, ZNF550, YIPF3, KANSL1, ANKFY1, ITGAE, UPF3B, MYO7B, SPPL2C, LMNTD1, SLC25A14, PRAC1, ARTN, TRAF3IP3, PRKAA2, ZNF275, LRP12, SLC35A5, RANBP3L, TNFSF11, PRSS51, MAGEA3,
TGM1, SLC18B1, CHAF1A, TRIML2, ABO, TRIM49C, IRF3, CD34, DIDO1, CA8, PTPN7, OR5BS1, LTBR, ARL6IP6, MYCBP2, NINJ2, TMEM147, UNC80, GJD3, MLXIPL, WAPL, CCDC149, CLEC4E, UPRT, RINL,
CHMP4B, PSG11, MDK, AARSD1, FGF13, ZNF45, OC90, SCN3B, NPIPA8, VTA1, MREG, KIF12, AADACL3, MRGPRX1, AMOTL1, STRADA, GNG12, NOTCH4, TOMM34, PIGR, TRIM24, HMGN1, TMEM63A, LRIF1, SPEF2,
ARMCX5-GPRASP2, MPP4, ERCC6L2, CEP112, SMC4, RIMBP2, SPACA6, CPSF3, GART, PSG8, PRAF2, TMEM217, TMEM217B, CST3, ADGRD1, CLPS, SLTM, ANKRD50, PKN2, TMEM201, ZNF655, FABP5, FAM9A, GAK, FERMT3,
CD69, GBX1, GRM1, OPRD1, ETV3L, OR10J4, TP53RK, TSFM, SAXO5, ARPP19, TBKBP1, HS3ST3B1, ABI1, SLC49A3, VPS33B, SLC25A5, SLC48A1, SHROOM3, QPRT, NCR1, PDCD6, SPAG17, TMIGD2, PAPOLA, SPAM1,
TAGAP, ZFC3H1, BMP4, VPS37C, POLDIP3, ACO1, APELA, SNRPD2, ADGRF1, SMIM38, COX15, TMPRSS9, RNASE7, ZFP64, KCTD4, TLR4, CABP5, CD300C, PTPN23, ZMYND8, POLR1H, NARS1, AOC2, TFR2, HOPX,
CARD9, PATZ1, RNF168, PIK3CG, GIMD1, FNTA, TLX1, CLEC5A, CCDC88B, ZNF622, SLC25A37, COMP, SP6, CYBA, GPR21, RLN2, ZNF112, LAD1, XKR6, FSHR, GYS2, TOMM5, FREM2, KLHL22, OVCA2,
IL18RAP, PIDD1, LEMD1, WNT5A, ZNF354B, HBS1L, TEAD4, ZNF526, CLEC20A, CD58, WDR25, SLC16A13, CDCP2, DNAJC10, TNFSF4, PEX11A, WDR93, SEC61A1, STAT5A, KRTAP11-1, GTSF1, HDGFL2, SCG3, TMBIM4, VPS29,
APH1A, ETV1, PSG2, NOX4, SEH1L, ACAD9, UBE2N, KCTD7, VGLL1, PPP1R16B, NFIL3, ZNF229, SRFBP1, CYP17A1, H3-3A, CSF1R, APOBEC2, CDY2B, PACC1, FAM168B, CLN3, TAB2, ZNF800, DTX1, ZNF311,
AFM, GTF2H3, EIF2B1, CENPS-CORT, ARID4A, LILRB2, EME1, SLC35H1, WDR46, CCL2, SREK1, GM2A, GNRH2, CCAR2, IRF2BPL, PLG, ISX, FRMD4B, BBC3, RLN1, SLC35B1, FYTTD1, PRDM5, SERTAD3, ACD,
TLE5, PMEL, VBP1, CYP2S1, BAG6, AP2A2, NLRP9, RILPL2, DUS2, ALKBH3, CFAP36, YIPF4, OASL, IL24, TFAP2D, ITLN2, SERPINB7, BMP2K, PKD1L3, SHOX2, SNX4, PNMA6E, DMBT1, OR10G9, ERP44,
PTPRB, THEMIS, DSN1, OR6A2, ARL8B, RORC, PPP1R9B, ATG3, TYR, ARF3, CD300LD, PDE12, PNKD, MRPL3, SUPT6H, DDX46, SYT14, TRMT1L, ARMC10, HNRNPU, STXBP1, ALS2CL, BAG1, ACCSL, GATA6,
SERPINC1, RNF113B, SEM1, TAF1, SELENOM, TMEM213, HSPA1A, SMU1, PLXNB1, TIGD7, CEBPZ, NDUFAF7, RIPPLY1, TAOK3, CXCR3, NELFE, SKIC2, SH2B2, KDELR3, BPIFB6, LMNB2, ATP10B, CGGBP1, CDY1B, MOGAT1,
ZNF485, FSD2, USP4, UBL4A, ZCCHC18, RHOD, ELMO1, ZFP14, ARHGDIA, KRTAP2-2, CAGE1, SPRR2B, FZD10, HBP1, AGPAT4, NOL11, KLF7, TBL1XR1, DCSTAMP, CADM2, CORO2B, RABL2A, TFAP2C, CATSPER4, OR2T2,
CCL21, YTHDC1, EDRF1, ESAM, RSPH10B, ACAA1, LAIR1, PTPN18, SULT2A1, HPGDS, NKAPD1, NXPH2, PIK3CA, FABP4, UPF2, ELOVL1, TEX51, PFDN6, TMEM184B, SYF2, IFIT2, EMILIN1, PPM1E, KCNH8, RNF212B,
THSD7B, PIKFYVE, SEC11A, SERINC5, CD300LF, SHKBP1, OR51E2, OR51C1, RAB40AL, TYK2, SAMTOR, RASAL3, YBEY, MCM3AP, TBX4, SCAF8, TRIM42, EVC2, CDC42BPA, S100B, AK2, CATSPER3, SPG11, SOAT2, DUXA,
CDC37, COPA, PABIR1, HTR1D, FRA10AC1, CSF3, KDM3B, BCL2A1, ADCY6, TSLIG1, RBBP4, TMEM8B, SERPINA10, NAP1L2, ALYREF, ZPR1, EIPR1, FAM234B, EME2, MDGA1, SYNC, TPI1, PCDHA13, APOBR, KIAA0825,
NUDT5, NRAS, NAB1, ERICH6, ZNF443, AP1G2, PIK3R5, FCER2, CRHBP, SMIM7, TRIM43, HNRNPA1, MYH7, SLX1A, SLX1B, ASZ1, LENG8, VKORC1, POLR2C, UQCRQ, CREB3L4, OR52W1, CPA4, TMEM63B, MRAP2,
MPRIP, OR2G2, EMC8, ZNF444, DDIT4L, PDPK1, ZNF547, PTPRH, GDA, AGER, TSC22D3, TSTD1, MAPRE2, PPP1R9A, TM7SF2, CATSPER2, TTR, ZNF598, NPW, GZMA, GDPD5, CALM2, TTF2, SMIM29, PIPOX,
MYL7, OXCT2, ALAS2, TSPAN16, RIMKLB, NRDC, GNG7, FAM236C, SLC47A2, EPB41L1, RYR1, PLXNB3, GFM2, NSA2, SEPHS2, SYT4, ABLIM1, BTN3A3, ZNF184, MARCHF9, ASPA, TOX3, GOT2, TEX26, B3GNT2,
ANKRD40CL, PCDHGB7, ZBTB10, HMX2, GPR15LG, HSD11B1, WDR17, ZSCAN29, CELA2B, GHRHR, ATG16L1, TMEM234, DTWD1, PIK3C2A, TNS1, SCARF2, ZBTB26, SNRPE, RPS20, SLC25A20, ZNF683, PNLIP, CFH, YPEL3, ZFYVE1,
CENPE, SCARF1, SCN3A, ARHGAP21, PRKAR1B, ENO3, HHIPL2, GLRA2, NIFK, COMMD6, TMEM81, GTF2H2, RELL1, KCNB1, DUSP13A, WNT5B, ITFG2, DONSON, MCRIP1, HMGN4, PADI1, CCDC8, HSD17B14, FBXO9, ITGAX,
COPS9, SLC19A2, NPIPA5, TGFBRAP1, ZNF808, ZNF334, BRD8, KIF20A, DEFB131B, SPACDR, OSBPL11, NEDD1, ENDOD1, UQCC3, CXCL8, SCGN, SSRP1, NUP58, LCORL, HDGFL3, CTDNEP1, ARPC4-TTLL3, SLC22A14, TRIM21, STIM2,
SPIN3, TMT1B, H2AC1, GPATCH2, DCAF16, GEMIN2, GRIN3A, POLR2D, APEX2, OR1J4, RNF40, NMD3, RC3H1, ANO9, CCM2, TIMM10B, ARFIP2, TLL1, TERF2, MYOC, EXO1, NKAIN3, KLHL5, EXTL2, PRNP,
HNF4G, HGSNAT, CSNK1G2, HMCES, TMEM63C, MASTL, DNAJC5, DDX17, OR7E24, LCE5A, PI3, BPI, TIE1, APBB2, SELENOH, AKAP3, JRK, ZNF749, TAF7L, SDF2, PABPN1L, ARMH3, PDCL, CCN5, FKBP8,
CEP63, CORO1A, ATRAID, WASF2, WLS, UGT1A6, PAFAH1B3, ZMYND15, TOR4A, SCO1, CTC1, RIC8A, BET1L, RB1, AARD, CD2, EIF4A3, CHD1, MRPL37, KCNJ3, SPOCD1, CAP1, TREML1, LAMTOR1, TOMT,
BAG5, IFT46, SLC2A5, GDNF, ASIC4, SLC9A1, NDUFA1, RNF113A, PLEK, MAP7D3, MRPS35, CCL13, NARS2, IGF2BP1, PGAP1, ING4, LDB2, MUC1, ZNF791, DPP8, PGAP3, ILDR1, RER1, ZBTB9, BLID,
ACOX2, TSKS, PI16, PAPPA2, PRR5L, URM1, TNNT3, GAL3ST3, SNTB1, ZNF195, TTC27, CLUL1, OR1D2, CD19, ALG8, SLC60A2, ANP32E, FERD3L, RNF222, RAD52, ERC1, PLPP7, TMEM196, CHCHD2, SEPTIN6,
ACOT13, TDP2, COPS3, USP14, LMAN2L, BCAS1, DAAM2-AS1, OR14I1, OR13C9, MDH2, PLCD4, SPDYE4, RBM7, GK3, VPS13B, CXCL10, ATN1, UBP1, DPM2, TTC4, LSM8, USP36, GABRQ, IER2, STX10,
LRCOL1, ST20-MTHFS, MAPKAPK3, CCDC71, HTR1A, USP51, FGL2, CMC4, KTN1, MMACHC, MYH11, STOX2, FCER1A, THRSP, MED10, STPG2, COL10A1, CANX, TGFB2, PKD1L1, CRTAP, CTTNBP2NL, REXO2, RABL3, ITGA2B,
KCTD3, PPP1R17, MAGED4, CCDC125, DESI2, ABCB5, ZNF717, CNPY4, LTN1, STT3A, RAD51, TTPAL, PARP9, PARP2, RDH5, PRSS2, MS4A4A, SPINT4, CCNT1, H2AC4, KCNE2, KCNK6, GRAP, VWA1, PAH,
BPIFB1, BPIFB2, ESRP2, KRT222, SLC51A, ZDHHC19, VSX2, GFAP, SAMD12, AP1S3, SPRR2F, SPMIP6, ZNF300, ZNF284, TPRG1L, NAT9, SLC38A12, RMDN3, SLC17A6, LRRC4B, URGCP-MRPS24, VWF, MEIS2, ZG16B, ZNF606-AS1,
RMND1, TCEAL6, TRIM49B, HOXC12, TMEM62, NLGN4Y, RSPH4A, SFRP2, ANKRD28, LVRN, EIF4EBP2, SRGAP2C, MYLK4, ANGPT4, TAF6, CHODL, IFNA10, IFITM10, ANKRD54, ZNF304, KRTAP12-3, NIF3L1, OR4S1, SPATA31G1, HNRNPC,
CCR9, SEMA3E, PARP16, MELTF, EOMES, ALDH6A1, SLC5A9, SLC9D1, NCOA7, RTN1, MYL4, ASIC1, FGR, DUOXA2, PSMD11, CEP89, FAAP24, OR2V2, ZNF451, H2AC11, SPTLC2, TNKS2, FLT3LG, DDTL, IBA57,
IL6R, DRC8, MYO10, ZNF83, EIF2S1, FBXL2, FRG1, CCNE2, MAPK4, VPS8, NDC1, NLRP4, UBE2E1, PER2, HPR, EGFL7, NXT1, MPP3, KLK9, SGO1, CEACAM4, TIAM1, MTMR1, ABL1, PALB2,
ALG10B, PPP1R14C, EIF3I, KIF5A, AZGP1, ZFYVE9, MEF2D, CLDN18, ZNF621, TM4SF1, ISLR, PRAMEF12, SLC16A7, MFAP2, CYP4V2, DNAAF9, HIPK1, LRRC4, FBXW12, TXNL4B, ASAP2, ETS1, NGDN, USP50, DEFB121,
ITGB1BP1, KRT5, GTF3C4, SMIM46, MS4A6A, RASA2, DLC1, PGAM5, RNF180, CDK15, ZBED8L, GUCY1A1, SEC62, IFNA14, HTR1E, FTL, SNRK, SLX4, BCL7A, CREBL2, GRIA1, RTF1, CHURC1-FNTB, TRIM27, UBAP1L,
CRADD, OR4C11, GNL2, PIK3R4, GORASP2, CDK11A, CDK11B, RNF14, ALDH16A1, RGS5, CD63, HPS5, UBXN4, EPN3, CHAMP1, PKIB, SERINC1, UNC93B1, ARHGAP30, TMCO4, CASP4, PARP4, RRAGB, PRR23A, MRPS22,
SACK1A, DAPP1, TMEM43, FUT6, SLC39A11, SEMA4C, IFT80, ADCY8, ATP2A1, TRPT1, ERBB3, SERPINB5, ANKFN1, CD244, DND1, SMIM18, RNF138, PRR23C, EXTL1, NCLN, SOS1, USP43, DNAAF3, DNM1, CCL27,
TMEM71, SRXN1, RHBDL2, CTSL, BFAR, TMEM272, USP32, VWA5B2, ZC3H12D, KCTD10, UBE3B, TMC4, ZNF385A, SCOC, TFF1, PRSS23, BCAT1, YIPF2, TIMM29, SHC3, RABGEF1, SMYD4, MAP3K1, TPGS1, ITGAL,
POU5F2, CSNK1D, CDPF1, MRPS25, ANKRD2, IKBKE, CHIC2, LRP10, PHGDH, ZNF419, PECR, OR6C6, FAM9C, ZNF205, COX7B2, PFKFB4, TOGARAM2, PPIP5K1, TBX18, EXOC7, HOXA1, BDH2, RGS18, ACBD3, ITPK1,
CACNA2D4, BTBD17, SNAI1, ANK2, PRPSAP2, MRPL47, NDUFB5, NCF2, GMIP, CPXM1, TMC8, KRTAP2-3, EPS8L3, GALNT15, TIFA, TBC1D8, CNOT11, SLC35G2, SENP7, KRT76, ZNF561, EPHB6, PSMC3, POLR2J2, POLR2J,
NXPE3, CYREN, AVIL, ESRRB, FANCE, CAMKK1, OR13F1, CCR1, FOXM1, TULP3, LRFN5, HDAC8, METTL4, NDC80, CHPF, TMEM198, IGFL4, TSPYL6, RASSF10, INPP4B, DACT1, ORC4, ZNF221, TEX12, WDR13,
GATC, TRIAP1, PRSS48, PCOLCE, ERICH4, FOXO3B, INSL6, OR4K15, HDAC10, HEATR1, TIMP3, GAR1, PAX3, TEF, PMPCB, LYPLA1, SEBOX, DOK2, QRICH2, CBLN3, SNAPC5, OR7A10, DMAP1, MTPN, HSPH1,
RGS19, OPRL1, KIF18B, AKT1S1, CSRP1, ZNF646, TIMM10, FOLR2, MKX, OR6N1, KTI12, CCDC169, TBX21, ASB6, PGLYRP1, SSH3, METRN, TMEM175, RBM15, AFF3, EHD4, H2BC12L, AKTIP, NDUFC2, ST7L,
ARMCX5, DEF6, RAB29, ENOX2, CLTB, SNX30, ZNF473, VRK3, TECPR1, ITM2C, NAGA, LRRC70, LDB3, HDX, CTNNA1, FRAT2, SUPT4H1, APOF, TCEA3, SMIM44, POC1B-GALNT4, LIPE, TAF1B, TTC1, PDSS1,
DYNLL2, ZNF570, MAD2L1BP, OCIAD2, MTERF4, LDLR, EGFLAM, KCNK7, OR6Q1, OR10H2, REXO5, FHAD1, GRIN2A, PADI3, EIF4EBP3, CARD16, MAGEH1, AMT, DHX35, FAM222B, ZNF778, LRRC18, YWHAQ, SLF1, GJB7,
WFDC12, CACNG7, MAD1L1, NFATC3, PDS5B, NANOS1, OSBPL10, ATP1A4, ARID3A, KRTAP5-3, SPDYE6, KICS2, MSMP, TRMT2B, ZNF75A, SPANXN4, PAX1, TXNDC16, KRT18, HS6ST2, LRRC8B, PAX6, APOM, KRT73, USP2,
ATP5PB, LAMB1, WDR82, CCNYL1B, IFNGR1, SMAP1, HMGB3, TCP11X2, DAND5, TLCD5, TAGLN, FAM186B, LILRA6, PRRG2, FLT1, SCYGR3, MUC2, PM20D1, MSGN1, NUFIP2, KIAA0040, SZT2, MED8, ATP6V1G2, APLP2,
GAS1, LMNTD2, RPS3A, IGLL5, RAB3C, RPL37A, TLR9, CDC27, GPR148, TAFAZZIN, CILP2, ZNF354A, CHRFAM7A, HPCAL1, LTA, MRPL53, POLR3A, TIGD1, EIF4E2, LZIC, NMNAT1, FPGS, NNT, EPHA2, TEDC2,
B3GALNT1, CCDC174, AFG1L, LRRC55, CHI3L1, SAA2-SAA4, RNASEL, CYP2C18, ATF7IP2, FCRL6, ERP29, LHFPL6, YAP1, TYW5, RIMBP3C, RIMBP3, SLC17A2, ATAT1, SLC22A11, AMN, LGALS3, GLDN, TRERF1, ZNF705A, EIF4G3,
CCL23, OLFM1, RFC4, ARHGDIB, CHRNA5, GLG1, ARFGEF1, ZFP36L1, LRRC39, SDK2, CRYBB2, ZNF114, CITED1, GCNT7, SMCO4, KIF23, ZNF850, FAM3B, SLC7A7, HNRNPCL4, OR10G7, MSANTD5, ATP13A1, AHCYL2, LRIG1,
SUN5, TWIST1, NRBF2, COL4A4, COL4A3, SYNJ1, PALM3, PBDC1, GUCY2D, CEP131, DAB2, FAM90A23, FAM90A7, FAM90A12, FAM90A11, FAM90A24, FAM90A22, TTLL1, EPPIN-WFDC6, TREML4, WIPI1, TEX54, GABRB3, C1QTNF6, ATF6B,
ZBTB47, TNFRSF14, CCDC179, UBE2S, P2RY10, COX6A1, SGCZ, DDB1, BHLHE22, TMEM225, AP2S1, SDR39U1, TM4SF5, FUT7, UNC5CL, DBI, BAG4, NUDCD3, CCDC170, BLK, USF1, ORAI1, LYPLAL1, MYG1, MEGF11,
CPSF4, CTDSPL, RBM12, MOCOS, FNDC7, CSMD3, ZNF132, SYDE1, SELPLG, LCOR, MUC12, FREM1, SIMC1, TMEM218, PCDH17, FCMR, CERS2, SLC33A1, SLAMF1, RIT2, NXPH3, DYNC2H1, PCYT1A, DTD1, ZNF587B,
MRPS11, MRPL46, TUFM, AP1B1, BMP6, CD79B, FOXJ1, TTC9B, TPSAB1, GJB2, ADAM32, ZNF862, C4BPB, MIOS, RHBDF1, AIF1L, YES1, PNMA3, NLRP12, MALRD1, BIRC7, SNAP23, BICC1, PKLR, CDC37L1,
OPHN1, OR6V1, DRD1, DORIP1, ABCC6, POGLUT3, RACGAP1, MUCL3, LCE1D, ACKR2, HIGD1A, BRD10, TSPAN15, PCDHA4, ACP3, SPMIP11, TMPRSS11B, CERS4, SNX11, TREX1, RAVER1, S100A7A, RPL15, CORO7-PAM16, CCT4,
COMMD1, NSMCE1, RNF19A, MEN1, NTPCR, FABP7, EDEM1, OXTR, PILRB, APLNR, ITIH2, SHOC1, VIPR1, OR52J3, LIME1, UNC45A, RFX7, BTG4, HOATZ, POLR2I, ADCY7, DEFB136, ITIH6, MYOZ3, ZNF74,
ABHD12B, RNF8, ADGRG5, ADM5, OR8B2, OCLN, TRIM31, TMC6, MRPL13, NNMT, MTFR1L, SEL1L, TENT5A, OGN, ZNF80, OR10P1, RASL11B, SWSAP1, PCM1, ITPRIPL2, UCKL1, TAFA2, DACH2, MISP, ARL5C,
ZNF350, TTC23L, FGD5, ZNF551, LCE1B, IL23R, NCMAP, PCDH18, TMEM130, CD7, MYO15A, MYOZ1, SLC18A3, NIPAL4, GUCY2C, PIK3R6, PGK2, ZNF768, AFF2, WDR27, ACSBG1, TUBB, BCL2L2-PABPN1, XBP1, PDSS2,
PDLIM2, ZPLD1, CT45A10, GSTM3, FOXD4, C1D, FRK, FAM131C, NAF1, NFKB2, KRT71, KRTAP9-4, FSCB, IFNK, RPS19, YEATS4, FGF10, KRT19, LTB4R, CIDEB, EEF2K, SERPINA2, CD79A, SLC38A8, SIX4,
LAMC1, LYPD5, ODAPH, HGH1, NUCB2, LAIR2, PLIN1, GADD45B, MRM1, KLHL6, NPIPB15, APOB, GPR82, FCN1, PFDN1, LYN, POLDIP2, VMA12, CNOT1, CLN8, ATP6V1C1, CNTN6, CD8B, TOP2A, CYSTM1,
IYD, KCNC3, ANKEF1, EHD3, CAPN14, SMAD7, BNIP5, TEP1, WDR20, PPP1R37, HRH4, KRTAP4-9, LOC100996750, NFATC2, CALN1, KCTD5, TTC36, OR10G4, BMP3, PGPEP1L, TOPAZ1, AGTRAP, ANO7, ZNF865, MIDEAS,
ZFP92, OR4Q3, PCSK5, IFNA6, MAP3K13, ABHD8, SV2A, UTP23, DTHD1, RNF212, DCK, LIN9, MRLN, CRELD1, GRM2, MARCHF10, OR2D3, CABCOCO1, SLC35B3, PLEKHG3, ICA1, PTGFR, ZNF470, AMDHD2, RNF224,
PFDN5, BANF2, CDC25B, CENPB, MORC4, KCNMB3, AIMP1, PHB1, DRC2, TSSK3, SERINC2, ANKRA2, SNRPD3, PRDM2, SPTY2D1, TAF11L7, ZNF615, RAB11FIP5, IDH3B, GPSM3, CBX5, PTGER2, DNAH6, CCDC124, TCEAL5,
DOCK6, TOPORS, ADRA2A, KRTAP3-1, KLHL8, CD1E, PLAAT1, SCART1, ATP23, TMEM244, PRKD3, TMEM97, RAB42, TRMT10A, MTTP, TMEM250, EVI2A, UCHL3, ADGRE1, PUM3, DENND2A, OR2V1, PSKH2, PCDHGA7, SUMO1,
ADHFE1, KRT79, SH3TC2, ADIRF, MSH5, DIPK2B, MFSD12, PRR33, CRYBB1, IRF2-DT, ANGPTL5, UMODL1, GDF7, SPATA16, CD40, IPO9, CCT7, PRADC1, CDKN3, RAB6D, PEX19, ATG5, RPS7, CD8B2, LCE3E,
AWAT2, CLNK, BEST1, PPP2R3A, STOM, BANP, ATXN7L3, CYP2W1, HPS1, H2BK1, ASB8, CERS1, MT1E, NABP2, BORCS6, RBPJ, TP53INP2, GAD2, CTSH, ZNF343, CENPP, CYP4F22, GABRA1, ATP2A3, OR10A5,
LILRB5, SLC30A7, CFTR, POU2AF3, SEC22B, LATS2, CD52, TRAPPC6B, KRT31, PPP3R2, WDR73, ACE2, ARHGAP6, PSMB5, PLEKHG5, UBE2L3, EXOC3, GALNTL6, ITPRIP, OR51G2, ZCWPW1, PNPLA6, CLDN20, COL9A2, ZNF691,
KRT28, ZNF34, SAE1, TNFRSF10A, PAIP2B, KNCN, NAV1, ATG10, LINGO4, DGKG, RNF144B, MUC16, KLK5, DCBLD1, TFB2M, CNST, S100A4, S100A3, AAMP, NR1H3, ALOX12, CCDC77, KDM5A, POMP, CT45A7,
CCER1, AP2M1, SGO2, FAM110C, DNAJC24, DCDC1, SH3BP2, LAYN, TNKS, SRSF10, HDGFL1, SSC5D, BICDL2, CHRM4, UBIAD1, CSN1S1, ADAT1, BTG2, ARSJ, MGAM, CD99, PEX11B, ERC2, PPP3R1, IL38,
USP21, EIF6, VPREB1, ZNF830, LENG1, SACK1B, RAD21, PIP4P2, SRMS, ETHE1, SPANXN1, GATAD1, FKRP, SPINK5, MTMR2, ZNF671, FZR1, PEX26, SETSIP, UTP15, PPP1R1A, DHTKD1, FEM1B, TMEM219, COPB1,
GABRG2, RGS16, GIMAP1-GIMAP5, POLR3H, MTERF1, ZBTB20, MAF1, SSR2, ZBED2, BCAN, CCNI, TNFSF18, MAGEB10, PRSS33, RGPD4, FDX1, TTC7B, KCTD11, KRT34, SRD5A1, NSUN2, KRT10, SLC6A16, WNT6, MICOS10,
KLK6, WHAMM, UGT1A1, RPRM, CGB5, OXA1L, LIN7A, STYXL1, HSD17B6, ACTR8, CA14, CYP27C1, OXSM, OR2B11, XPO4, FAM170B, FGFR4, ZNF222, TSEN34, CMC1, RAI1, ISLR2, CEACAM7, JAKMIP2, VPS11

Gene set: EHF
ets homologous factor. This gene encodes a protein that belongs to an ETS transcription factor subfamily characterized by epithelial-specific expression (ESEs). The encoded protein acts as a transcriptional repressor and may be involved in epithelial differentiation and carcinogenesis. Three transcript variants encoding different isoforms have been found for this gene. [provided by RefSeq, Jun 2011] (NCBI Entrez Gene Database, 26298)
Link: https://ncbi.nlm.nih.gov/gene/26298
